Organism: Homo sapiens
Source: miEAA, NPInter precursor

microRNAs (4):
hsa-mir-148a, hsa-mir-148b, hsa-mir-29c, hsa-mir-6838

microRNA set: IPPK
